IXR1
Saccharomyces cerevisiae, YeastEnrichr library PPI Hubs BioGRID 2018

Set type: interaction partners of the named gene

Genes (101):
SSA1, TPI1, PMA1, RPL3, RPS5, TDH3, MET17, RPS3, RTN1, PAB1, LEU1, SSA2, CPR1, ATP1, RHO1, SAM2, RPL19B, RPS21B, TDH1, RPS0B, RPP2B, CYT1, RPS12, EFB1, GPD1,
RPL15B, ADH1, ACT1, GPM1, RPL20B, COX6, RPS6B, RPP2A, HEK2, HSC82, HXT7, RPL1B, RPL1A, RPL7A, HSP26, PUF2, SSA4, ENO1, SAP1, RPL5, ATP2, HSP30, RPS6A, SSB1, RPL20A,
RPL10, EFT2, RPL4A, PDC1, SMT3, RPS20, RPL4B, MPT5, IXR1, ALD6, AHP1, MSC1, CCR4, SSB2, SSA3, SSN8, VPH1, PSA1, RPL25, UBE2I, POR1, RPL27A, PMA2, KGD2, RPL27B,
RPP1A, PGK1, CMR1, HSP82, FET4, MET6, RPL19A, TEF1, RPL13B, NAB2, HXT6, CDC19, ENO2, PFK26, PCK1, RPL7B, DHH1, HXK1, SPT10, RPL15A, TSA1, RPS22A, RPP0, FBA1, PLN1,
RPS22B
